Organism: Macaca mulatta
Source: Gene Ontology annotations
Aspect: biological process
Evidence codes: IEA electronic annotation

Genes annotated directly (2):
- NPPC (natriuretic peptide C): involved in, IEA
- NPR2 (natriuretic peptide receptor 2): involved in, IEA

GO term: gastric emptying
The process in which the liquid and liquid-suspended solid contents of the stomach exit through the pylorus into the duodenum.
Identifier: GO:0035483
Parent terms: is a gastric motility
